abnormal cochlear nerve compound action potential
Mus musculus (genes given as human orthologs), Harmonizome dataset MPO Gene-Phenotype Associations

anomaly in the combined potentials resulting from activation of the auditory division of the eighth cranial nerve; these potentials represent the summed activity of multiple cochlear afferent fibers discharging synchronously and thus assess the combined functional state of OHCs, IHCs, and their primary afferent innervation (Mammalian Phenotype Ontology, MP_0004415)

Link: http://www.informatics.jax.org/searches/Phat.cgi?id=MP:0004415
Set type: phenotype
Association: gene-phenotype associations from phenotyping studies of knockout mice
Measurement: association by various assays depending on phenotype

Genes (23):
- ATP2B2 (ATPase plasma membrane Ca2+ transporting 2)
- BSN (bassoon presynaptic cytomatrix protein)
- CDH23 (cadherin related 23)
- CHD7 (chromodomain helicase DNA binding protein 7)
- CHRNA9 (cholinergic receptor nicotinic alpha 9 subunit)
- EMX2 (empty spiracles homeobox 2)
- EPS8L2 (EPS8 signaling adaptor L2)
- ESPN (espin)
- FGFR1 (fibroblast growth factor receptor 1)
- GRXCR1 (glutaredoxin and cysteine rich domain containing 1)
- MIR96 (microRNA 96)
- MYO6 (myosin VI)
- MYO7A (myosin VIIA)
- NFKB1 (nuclear factor kappa B subunit 1)
- OTOA (otoancorin)
- OTOS (otospiralin)
- SLC17A8 (solute carrier family 17 member 8)
- SLC26A5 (solute carrier family 26 member 5)
- SOX2 (SRY-box transcription factor 2)
- TECTA (tectorin alpha)
- TECTB (tectorin beta)
- TFAP2A (transcription factor AP-2 alpha)
- THRB (thyroid hormone receptor beta)
